# Rofecoxib

Organism: Homo sapiens
Source: Harmonizome dataset DrugBank Drug Targets
Set type: drug
Association: protein-drug associations by manual literature curation
Measurement: association by literature curation

Genes (7):
ABCC4, CYP1A2, CYP2C8, CYP2C9, ELN, PTGS1, PTGS2

Link: http://www.drugbank.ca/drugs/DB00533
